Organism: Canis lupus familiaris
Source: Gene Ontology annotations
Aspect: molecular function
Evidence codes: IBA biological aspect of ancestor; IEA electronic annotation

Genes annotated directly (1):
- IL9R: enables, IBA; IEA

GO term: interleukin-9 receptor activity
Combining with interleukin-9 and transmitting the signal from one side of the membrane to the other to initiate a change in cell activity.
Identifier: GO:0004919
Synonyms: IL-9 receptor activity; IL-9R
Parent terms: is a cytokine receptor activity
